GO0016578 histone deubiquitination
Homo sapiens, miEAA, miRWalk GO mature

microRNAs (53):
hsa-let-7a-5p hsa-let-7b-5p hsa-let-7c-5p hsa-let-7e-5p hsa-miR-1-3p hsa-miR-106b-5p hsa-miR-10b-5p hsa-miR-1229-3p hsa-miR-124-3p hsa-miR-125a-5p hsa-miR-125b-2-3p hsa-miR-1301-3p hsa-miR-15b-5p hsa-miR-16-5p hsa-miR-17-5p hsa-miR-181b-5p hsa-miR-182-5p hsa-miR-183-5p hsa-miR-185-5p hsa-miR-186-5p hsa-miR-18a-3p hsa-miR-192-5p hsa-miR-193b-3p hsa-miR-200c-3p hsa-miR-222-3p
hsa-miR-23a-3p hsa-miR-26b-5p hsa-miR-29c-5p hsa-miR-30a-5p hsa-mir-31 hsa-miR-31-5p hsa-miR-32-5p hsa-miR-320a-3p hsa-miR-324-5p hsa-miR-330-3p hsa-miR-331-3p hsa-miR-335-5p hsa-miR-342-3p hsa-miR-346 hsa-miR-361-5p hsa-miR-365a-3p hsa-miR-423-3p hsa-miR-484 hsa-miR-491-5p hsa-miR-615-3p hsa-miR-671-5p hsa-miR-744-5p hsa-miR-760 hsa-miR-766-3p hsa-miR-9-5p
hsa-miR-92a-3p hsa-miR-93-5p hsa-miR-98-5p
